# Graves ophthalmopathy

Organism: Rattus norvegicus
Source: Rat Genome Database disease ontology annotations
Evidence codes: ISO sequence orthology

An autoimmune disease of eyes, ear, nose and throat that is characterized by upper eyelid retraction, lid lag, swelling, redness, conjunctivitis, and bulging eyes.

Genes annotated directly (22):
- Il23r (interleukin 23 receptor): susceptibility, ISO PMID:18073300
- Ptgs2 (prostaglandin-endoperoxide synthase 2): ISO from CTD PMID:17614770
- Scd (stearoyl-CoA desaturase): ISO from CTD PMID:17614770
- Icam1 (intercellular adhesion molecule 1): ISO PMID:14557478
- Ctla4 (cytotoxic T-lymphocyte-associated protein 4): ISO PMID:16893393 | severity, ISO PMID:19734241
- Il1rn (interleukin 1 receptor antagonist): severity, ISO PMID:12186498 | susceptibility, ISO PMID:19702713
- Il1a (interleukin 1 alpha): ISO PMID:8444271
- Tnf (tumor necrosis factor): ISO PMID:16191343; ISO PMID:8444271 | susceptibility, ISO PMID:15219383
- Il2 (interleukin 2): ISO PMID:2786308
- Cat (catalase): ISO PMID:20394549 | treatment, ISO PMID:15158621
- Il10 (interleukin 10): ISO PMID:11753760; ISO PMID:21067483
- Ccl2 (C-C motif chemokine ligand 2): ISO PMID:18284633
- Ptpn22 (protein tyrosine phosphatase, non-receptor type 22): ISO PMID:17608818
- Kif1a (kinesin family member 1A): ISO PMID:26451909
- Ca1 (carbonic anhydrase 1): ISO PMID:26034078
- Igf1 (insulin-like growth factor 1): ISO PMID:22159761
- Il18 (interleukin 18): treatment, ISO PMID:12689659
- Ifng (interferon gamma): ISO PMID:8444271
- Serpine1 (serpin family E member 1): severity, ISO PMID:22385289
- Pparg (peroxisome proliferator-activated receptor gamma): ISO PMID:14588098
- Tshr (thyroid stimulating hormone receptor): ISO PMID:22673349; ISO from CTD PMID:31705858 | severity, ISO PMID:20237164
- Il3 (interleukin 3): ISO PMID:20332709

Shown not to apply (2):
- Ctla4 : no association, ISO PMID:22663548
- Il23r : no association, ISO PMID:22663548

Identifier: DOID:0081120
Synonyms: Congestive Ophthalmopathy; Dysthyroid Ophthalmopathy; Edematous Ophthalmopathy; Infiltrative Ophthalmopathy; Myopathic Ophthalmopathy; Thyroid Associated Ophthalmopathy
Parent terms: is a autoimmune disease of eyes, ear, nose and throat; is a Graves' disease; is a Hereditary Eye Diseases
